microRNA set: Nup210
Species: Mus musculus
Database: miEAA, miRTarBase mature

microRNAs (3):
- mmu-miR-34b-5p
- mmu-miR-15a-5p
- mmu-miR-24-3p
